# HP_HORIZONTAL_NYSTAGMUS

Organism: Homo sapiens
Source: MSigDB 2026.2.Hs, Human Phenotype Ontology

Horizontal nystagmus. Nystagmus consisting of horizontal to-and-fro eye movements. [https://orcid.org/0000-0002-0736-9199]

Members (131):
SYT14, NFIX, NOTCH3, RAB3A, NEDD4L, MAB21L1, HPS4, LRP5, PEX5, ANO10, DNM1L, SNIP1, PET100, ITPR1, TTR, FDXR, SURF1, PIGL, PDGFRB, GATA3, ATP13A2, FA2H, GRID2, COX15, MRPL12,
ASH1L, PPP2R5C, KLC4, GCH1, CWF19L1, DPP6, TRAPPC6B, IARS2, GRM6, NDUFAF2, LYST, BRAT1, HPS6, GRIK2, AP3B1, MRE11, EXOSC9, XRCC1, CNGB3, COQ5, POLR3B, TMEM106B, CNKSR2, SPTBN2, GRM1,
AHR, KCNH1, SCN1A, MMADHC, KCND3, PEX1, SOX3, ALG13, RBL2, BLOC1S3, FASTKD5, ATP1A2, THG1L, SIX6, TBC1D24, NSUN2, ALX4, PEX16, DAGLA, SLC18A3, PRRT2, BEAN1, IFT140, ZNF408, KCNV2,
PAX7, TPP1, NMNAT1, PSAP, AIFM1, GBA1, KIF5A, ADAR, UROC1, SUPT16H, NUP62, LMNB1, KDM6B, MARS2, UBA5, ARHGEF2, SPTBN4, DEPDC5, ALDH18A1, IMPDH2, HMX1, NDUFS2, PLP1, FGF14, GMPPA,
HPS5, NR4A2, HARS1, NUP54, KIF1C, TMEM126A, SLC35B2, GPR143, ATG5, STUB1, CHD8, IDH1, SACS, DAB1, LARGE1, CACNA1G, COL18A1, TTBK2, HPS3, UGGT1, IQSEC2, ERLIN2, EXOSC5, OPA1, CCT3,
FRMD7, MT-ATP6, TAF2, MPV17, CACNA1A, EEFSEC

Exact source: HP:0000666
